antifungal innate immune response (GO:0061760)
Mus musculus, miEAA, GO Annotations indirect mature

microRNAs (10):
mmu-miR-124-3p, mmu-miR-3470a, mmu-miR-3473c, mmu-miR-3473d, mmu-miR-377-3p, mmu-miR-484, mmu-miR-511-3p, mmu-miR-532-3p, mmu-miR-674-5p, mmu-miR-692
